# response to cytokine

Organism: Gallus gallus
Source: Gene Ontology annotations
Aspect: biological process
Further genes annotated only to more specific terms: 305
Evidence codes: IBA biological aspect of ancestor; IEA electronic annotation; IEP expression pattern

Any process that results in a change in state or activity of a cell or an organism (in terms of movement, secretion, enzyme production, gene expression, etc.) as a result of a cytokine stimulus.

Genes annotated directly (2):
- EXFABP (extracellular fatty acid-binding protein): involved in, IEP PMID:10777107
- MAPKAPK2 (MAPK activated protein kinase 2): involved in, IBA; IEA

Genes annotated directly: involved in, IEA (8):
- MAPKAPK3 (MAPK activated protein kinase 3)
- ALDH1A2 (aldehyde dehydrogenase 1 family member A2)
- OSMR (oncostatin M receptor)
- SRF (serum response factor)
- IL6R (interleukin 6 receptor)
- NFKBIZ (NFKB inhibitor zeta)
- LIFR (LIF receptor subunit alpha)
- IL6ST (interleukin 6 signal transducer)

Genes annotated directly: involved in, IBA (8):
- A0A8V0X7S8
- TIMP2 (TIMP metallopeptidase inhibitor 2)
- SELP (selectin P)
- SELE (selectin E)
- RELA (RELA proto-oncogene, NF-kB subunit)
- TIMP3 (TIMP metallopeptidase inhibitor 3)
- TIMP4 (TIMP metallopeptidase inhibitor 4)
- REL (REL proto-oncogene, NF-kB subunit)

Identifier: GO:0034097
Synonyms: response to cytokine stimulus
Parent terms: is a response to peptide
Child terms with annotated genes: response to type I interferon (25); response to type II interferon (25); response to type III interferon (2); response to tumor necrosis factor (71); response to interferon-alpha (7); response to interferon-beta (12); response to interleukin-13 (3); response to macrophage colony-stimulating factor (4); response to interleukin-3 (1); response to erythropoietin (2); response to stem cell factor (2); response to interleukin-1 (41); response to interleukin-2 (5); response to interleukin-4 (9); response to interleukin-12 (11); response to interleukin-15 (8); response to interleukin-18 (6); response to interleukin-6 (17); response to interleukin-9 (5); response to interleukin-11 (1); cellular response to cytokine stimulus (289); response to granulocyte macrophage colony-stimulating factor (4); response to interleukin-17 (15); response to interleukin-8 (3); response to interleukin-7 (3); response to leukemia inhibitory factor (3); response to chemokine (43)
